increased cytosolic large ribosomal subunit level
Schizosaccharomyces pombe, PomBase single-locus phenotype annotations

A physical cellular phenotype observed in the vegetative growth phase of the life cycle in which cells contain more free large ribosomal subunits in the cytosol than normal.

Identifier: FYPO:0003696
Synonyms: cytosolic large ribosomal subunit present at increased level; increased 60S ribosomal subunit level; increased cytosolic large ribosomal subunit level during vegetative growth
Parent terms: is a altered level of macromolecular complex during vegetative growth; is a abnormal cellular physical quality phenotype during vegetative growth

Genes whose perturbation gives this phenotype (1):
- gar2 (nucleolin): gar2::ura4+ (disruption, Other) PMID:7596817
